Organism: Homo sapiens
Source: Enrichr library DisGeNET
Set type: genes associated with a disease
Resource: https://www.disgenet.org

Genes (66):
- FAM167A (family with sequence similarity 167 member A)
- NFKB1 (nuclear factor kappa B subunit 1)
- HARS2 (histidyl-tRNA synthetase 2, mitochondrial)
- IGKC (immunoglobulin kappa constant)
- EXOSC10 (exosome component 10)
- RBM45 (RNA binding motif protein 45)
- TARS1 (threonyl-tRNA synthetase 1)
- RNPC3 (RNA binding region (RNP1, RRM) containing 3)
- CD86 (CD86 molecule)
- TNF (tumor necrosis factor)
- MYD88 (MYD88 innate immune signal transduction adaptor)
- CA14 (carbonic anhydrase 14)
- MRC1 (mannose receptor C-type 1)
- DEFB103B (defensin beta 103B)
- CXCL10 (C-X-C motif chemokine ligand 10)
- MIP (major intrinsic protein of lens fiber)
- TNFAIP3 (TNF alpha induced protein 3)
- S100A4 (S100 calcium binding protein A4)
- HARS1 (histidyl-tRNA synthetase 1)
- HLA-DRB1 (major histocompatibility complex, class II, DR beta 1)
- WT1 (WT1 transcription factor)
- LOC105369230
- BLK (BLK proto-oncogene, Src family tyrosine kinase)
- FSCN1 (fascin actin-bundling protein 1)
- STAT4 (signal transducer and activator of transcription 4)
- IRF5 (interferon regulatory factor 5)
- IGHG2 (immunoglobulin heavy constant gamma 2 (G2m marker))
- TLR9 (toll like receptor 9)
- TNFRSF13C (TNF receptor superfamily member 13C)
- PLCL1 (phospholipase C like 1 (inactive))
- RO60 (Ro60, Y RNA binding protein)
- CD207 (CD207 molecule)
- HLA-B (major histocompatibility complex, class I, B)
- DEFB103A (defensin beta 103A)
- NFKBIL1 (NFKB inhibitor like 1)
- HLA-DPB1 (major histocompatibility complex, class II, DP beta 1)
- CCR2 (C-C motif chemokine receptor 2)
- FHL1 (four and a half LIM domains 1)
- IGHG1 (immunoglobulin heavy constant gamma 1 (G1m marker))
- FOXP3 (forkhead box P3)
- HLA-DQA1 (major histocompatibility complex, class II, DQ alpha 1)
- EEF1A2 (eukaryotic translation elongation factor 1 alpha 2)
- TRIM21 (tripartite motif containing 21)
- CD80 (CD80 molecule)
- IL1B (interleukin 1 beta)
- CXCR4 (C-X-C motif chemokine receptor 4)
- NR3C1 (nuclear receptor subfamily 3 group C member 1)
- IL1A (interleukin 1 alpha)
- TLR3 (toll like receptor 3)
- IL1RN (interleukin 1 receptor antagonist)
- CKLF (chemokine like factor)
- HLA-A (major histocompatibility complex, class I, A)
- IL23A (interleukin 23 subunit alpha)
- EXT1 (exostosin glycosyltransferase 1)
- AARS1 (alanyl-tRNA synthetase 1)
- WDR11 (WD repeat domain 11)
- IL4 (interleukin 4)
- IFN1@ (interferon, type 1, cluster)
- CXCL12 (C-X-C motif chemokine ligand 12)
- IFIH1 (interferon induced with helicase C domain 1)
- TNFSF13B (TNF superfamily member 13b)
- PTPN22 (protein tyrosine phosphatase non-receptor type 22)
- IFNG (interferon gamma)
- TRBV20OR9-2 (T cell receptor beta variable 20/OR9-2 (non-functional))
- CCL2 (C-C motif chemokine ligand 2)
- IL17A (interleukin 17A)

Gene set: Idiopathic Inflammatory Myopathies
